Cell type: Hippocampal granule cell, Brain
Species: Mus musculus
Database: CellMarker 2.0
Cell Ontology: CL:0001033
Papers: Changes in genome architecture and transcriptional dynamics progress independently of sensory experience during post-natal brain development. Cell 2021 (PMID 33484631)
Tissue: Brain
Condition: normal

Marker genes (1):
- Prox1 (prospero homeobox 1): experiment (PMID 33484631)
